# dld

Organism: Homo sapiens
Source: Harmonizome dataset GeneRIF Biological Term Annotations
Set type: biological term
Association: gene-biological term associations from literature-supported statements describing functions of genes
Measurement: association by literature curation

dihydrolipoamide dehydrogenase. This gene encodes a member of the class-I pyridine nucleotide-disulfide oxidoreductase family. The encoded protein has been identified as a moonlighting protein based on its ability to perform mechanistically distinct functions. In homodimeric form, the encoded protein functions as a dehydrogenase and is found in several multi-enzyme complexes that regulate energy metabolism. However, as a monomer, this protein can function as a protease. Mutations in this gene have been identified in patients with E3-deficient maple syrup urine disease and lipoamide dehydrogenase deficiency. Alternative splicing results in multiple transcript variants. [provided by RefSeq, Jan 2014] (NCBI Entrez Gene Database, 1738)

Genes (2):
DLD, FAM3A
